Organism: Homo sapiens
Source: Harmonizome
Protein domains predicted for gene products based on sequence similarity to known domain signatures

## YqgF/RNase H-like domain
Genes: SRBD1, SUPT6H

## WD repeat-containing protein 18, C-terminal domain
Genes: WDR18

## Nuclear factor erythroid 2-related factor 3
Genes: NFE2L3

## Transcription factor DP
Genes: TFDP1, TFDP2, TFDP3

## DNA replication licensing factor Mcm7
Genes: MCM7

## Cation-dependent mannose-6-phosphate receptor
Genes: M6PR

## Frizzled-4
Genes: FZD4

## Folliculin-interacting protein, C-terminal domain
Genes: FNIP1, FNIP2

## Domain of unknown function DUF2296
Genes: LNPK

## Voltage-dependent calcium channel, L-type, beta-1 subunit
Genes: CACNB1

## Cavin family
Genes: CAVIN4, CAVIN3, CAVIN1, CAVIN2

## Transcription factor GATA-4
Genes: GATA4

## Telomerase reverse transcriptase
Genes: TERT

## GPCR, family 2, glucagon-like peptide-1/glucagon receptor
Genes: GCGR, GLP1R

## RNA polymerase Rpb7, N-terminal
Genes: POLR2G, POLR3H, POLR1F

## DNA photolyase, FAD-binding/Cryptochrome, C-terminal
Genes: CRY1, CRY2

## Isy1-like splicing
Genes: ISY1-RAB43

## Pseudouridine synthase I, TruA
Genes: PUS1, PUS3, PUSL1

## Zinc finger, PARP-type
Genes: LIG3, PARP1

## Smad anchor for receptor activation, Smad-binding domain
Genes: ZFYVE9

## Interferon-induced protein with tetratricopeptide repeats 3
Genes: IFIT3

## Potassium channel, voltage dependent, Kv2.1
Genes: KCNB1

## cAMP-dependent protein kinase inhibitor
Genes: PKIA, PKIB, PKIG

## Cytochrome b/b6-like domain
Genes: MT-CYB

## Aldehyde oxidase/xanthine dehydrogenase, molybdopterin binding
Genes: AOX1, XDH

## Multidrug resistance-associated protein 4
Genes: ABCC4

## Ribosomal protein L19/L19e domain
Genes: RPL19

## Domain of unknown function SprT-like
Genes: GCNA, SPRTN

## Interleukin-2 receptor alpha
Genes: IL2RA

## Glycosyltransferase subfamily 4, N-terminal domain
Genes: ALG2


Collection: InterPro Predicted Protein Domain Annotations
